# Splat_413, allen brain

Organism: Homo sapiens
Source: Human Reference Atlas ASCT+B tables
Organ: allen brain
References: Siletti, Kimberly et al. 2022. "Transcriptomic diversity of cell types across the adult human brain." bioRxiv. https://doi.org/10.1101/2022.10.12.511898; https://doi.org/10.1101/2022.10.12.511898

Gene markers (3):
- CTC-340A15.2
- PITX2 (paired like homeodomain 2)
- SIM1 (SIM bHLH transcription factor 1)

Located in: hypothalamus
